cloaca development
Danio rerio, ZFIN single-gene phenotypes, by affected structure or process

The process whose specific outcome is the progression of the cloaca over time, from it's formation to the mature structure. The cloaca is the common chamber into which intestinal, genital and urinary canals open in vertebrates.

Identifier: GO:0035844
Synonyms: cloacal development
Parent terms: is a animal gross anatomical part developmental process; part of urogenital system development; part of digestive tract morphogenesis
Child terms with annotated genes: cloacal septation (1)
Aspect: biological process

Genes whose perturbation gives this phenotype (9):
- bmp4 (bone morphogenetic protein 4): (disrupted) bmp4<b1172/+> ZDB-PUB-111011-2; (disrupted) bmp4<b1150/+> ZDB-PUB-111011-2; (disrupted) bmp4<b1149/b1149> ZDB-PUB-111011-2; 3 more
- dis3l2 (DIS3 like 3'-5' exoribonuclease 2): (disrupted) WT + MO1-dis3l2 ZDB-PUB-131121-3; (disrupted) WT + MO2-dis3l2 ZDB-PUB-131121-3
- nphp1 (nephronophthisis 1): (disrupted) zf106Tg + MO1-nphp1 + MO4-tp53 ZDB-PUB-110602-26
- nphp4 (nephronophthisis 4): (disrupted) WT + MO3-nphp4 + MO4-tp53 ZDB-PUB-110602-26; (disrupted) zf106Tg + MO3-nphp4 + MO4-tp53 ZDB-PUB-110602-26; (disrupted) WT + MO1-nphp4 ZDB-PUB-110518-11
- pard6gb (par-6 family cell polarity regulator gamma b): (disrupted) zf106Tg + MO2-pard6gb + MO4-tp53 ZDB-PUB-110602-26
- prickle2b (prickle homolog 2b): (disrupted) zf106Tg + MO1-prickle2b ZDB-PUB-110518-11
- slc20a1a (solute carrier family 20 member 1a): (disrupted) AB/TL + MO1-slc20a1a ZDB-PUB-200828-26
- tbx20 (T-box transcription factor 20): (disrupted) WT + MO1-tbx20 ZDB-PUB-060508-11
- wnt3 (wingless-type MMTV integration site family, member 3): (disrupted) ki2Tg + MO1-wnt3 ZDB-PUB-150625-6

Further genes annotated to more specific terms (1):
- cep290 (centrosomal protein 290)
